Relations of Homo sapiens EPG5 in MSigDB transcription factor motif sets, through Pathway Commons

EPG5 has its expression controlled by AR; ESR1; HSF1; MEIS1; NR3C1; PGR.